# absent amnion

Organism: Mus musculus (genes given as human orthologs)
Source: Harmonizome dataset MPO Gene-Phenotype Associations
Set type: phenotype
Association: gene-phenotype associations from phenotyping studies of knockout mice
Measurement: association by various assays depending on phenotype

absence of the thin innermost layer of the extraembryonic membranes that contains the amniotic fluid; the membrane forms a closed sac in which the embryo and later, the fetus, is suspended and protected (Mammalian Phenotype Ontology, MP_0005030)

Genes (17):
ACVR1, AMN, CTDNEP1, CUBN, CUL3, DAB2, DHX9, GNPNAT1, HNF4A, HSP90B1, LIN9, NODAL, PALB2, PAXIP1, SMAD2, SNAI1, WNT3

Link: http://www.informatics.jax.org/searches/Phat.cgi?id=MP:0005030
